Gene set: Cleft lip and/or palate with mucous cysts of lower
Species: Homo sapiens
Database: Enrichr library Rare Diseases GeneRIF ARCHS4 Predictions
Set type: genes associated with a disease
Resource: https://www.ncbi.nlm.nih.gov/gene/about-generif

Genes (200):
ABL1, ACTN1, ACTN4, ADAM15, ADAM9, AGRN, AJUBA, AKT1, AKT1S1, AMOTL1, ANKRD52, AP3D1, APP, ARHGAP35, ARHGEF17, ATN1, B4GALT2, BCAR1, BCL9L, BOK, CAPNS1, CARM1, CAVIN1, CCN1, CCND1,
CD151, CD276, CD81, CDC42BPB, CDC42EP1, CENPB, CEP170B, CERS2, CHPF, CHPF2, CKAP4, CLIC4, CLUH, CNOT12, COL16A1, COL18A1, CRIM1, CRTAP, CTNNA1, CTNND1, CYFIP1, DAB2IP, DAG1, DAPK3, DVL3,
EFEMP2, EHD2, EIF4G1, EPHA2, EPHB4, ERF, ERGIC1, EXT1, FBXL19, FGFRL1, FKBP10, FLNA, FLNB, FRMD6, FSTL1, GALNT2, GANAB, GAS6, GCN1, GIPC1, GNG12, GPC1, GPR107, GTF3C1, HDGF,
HDLBP, HEG1, ICMT, INF2, INPPL1, INTS1, IRS1, ITGB1, ITGB5, JUP, KDELR1, KHSRP, KIF1C, KIRREL1, LAMA5, LAMB1, LAMB2, LAMC1, LAMP1, LASP1, LMNA, LMNB2, LOXL2, LRP5, LRRC59,
LSR, LZTS2, MARVELD1, MGAT4B, MICALL1, MLEC, MMP14, MOGS, MRC2, MXRA8, MYO1B, MYO1C, MYOF, NACC1, NCOR2, NDST1, NFE2L1, NHSL3, NIBAN2, NOMO1, OSMR, P4HB, PARVA, PCNX3, PIEZO1,
PLCB3, PLOD1, PLXNA1, PLXNB2, POFUT2, PRKCSH, PRRC2A, PTBP1, PTK7, PTMS, PTPA, PTPN14, PTPRF, PTPRK, PVR, PXDC1, PXDN, RAB11FIP5, RAD23B, RAI14, RANGAP1, RARG, RHBDF1, RRBP1, SACK1G,
SACK1H, SCAF1, SCARF2, SCRIB, SDC1, SDC4, SDF4, SEC16A, SEC61A1, SELENON, SEPTIN10, SERINC2, SERPINH1, SH3BP4, SH3PXD2A, SH3PXD2B, SHB, SHC1, SLC12A4, SLC1A5, SLC27A4, SLC39A7, SLC4A2, SLC7A1, SLC9A1,
SMG5, SNX33, SORBS3, SURF4, SYDE1, TAOK2, TEAD1, TEAD2, TEAD3, TJP1, TMEM184B, TMEM63B, TNFRSF12A, TPM4, TRAF7, TRAM2, TRIM28, TRIP6, TSPAN9, UPF1, VASN, WWC2, YAP1, ZC3H7B, ZDHHC5
